Organism: Mus musculus
Source: miEAA, GO Annotations indirect mature

microRNAs (114):
- mmu-let-7c-5p
- mmu-let-7i-5p
- mmu-miR-101a-3p
- mmu-miR-101b-3p
- mmu-miR-1187
- mmu-miR-1192
- mmu-miR-1198-5p
- mmu-miR-122-5p
- mmu-miR-124-3p
- mmu-miR-125b-5p
- mmu-miR-126a-5p
- mmu-miR-128-3p
- mmu-miR-129-5p
- mmu-miR-130a-3p
- mmu-miR-132-3p
- mmu-miR-133a-3p
- mmu-miR-136-5p
- mmu-miR-142a-3p
- mmu-miR-143-3p
- mmu-miR-145a-5p
- mmu-miR-146a-5p
- mmu-miR-149-5p
- mmu-miR-150-5p
- mmu-miR-155-5p
- mmu-miR-15a-5p
- mmu-miR-17-5p
- mmu-miR-181a-5p
- mmu-miR-181b-5p
- mmu-miR-188-5p
- mmu-miR-18a-5p
- mmu-miR-19a-3p
- mmu-miR-19b-3p
- mmu-miR-1a-3p
- mmu-miR-1b-5p
- mmu-miR-200a-3p
- mmu-miR-200b-3p
- mmu-miR-200c-3p
- mmu-miR-22-3p
- mmu-miR-223-3p
- mmu-miR-296-3p
- mmu-miR-297b-3p
- mmu-miR-298-5p
- mmu-miR-29a-3p
- mmu-miR-29b-3p
- mmu-miR-301b-3p
- mmu-miR-3065-5p
- mmu-miR-3088-3p
- mmu-miR-3090-5p
- mmu-miR-30a-5p
- mmu-miR-30c-5p
- mmu-miR-30e-5p
- mmu-miR-320-3p
- mmu-miR-324-3p
- mmu-miR-329-3p
- mmu-miR-342-3p
- mmu-miR-346-3p
- mmu-miR-351-5p
- mmu-miR-362-3p
- mmu-miR-362-5p
- mmu-miR-363-5p
- mmu-miR-370-3p
- mmu-miR-376c-3p
- mmu-miR-377-3p
- mmu-miR-410-5p
- mmu-miR-425-5p
- mmu-miR-429-3p
- mmu-miR-433-3p
- mmu-miR-449a-5p
- mmu-miR-451a
- mmu-miR-466a-3p
- mmu-miR-466a-5p
- mmu-miR-466b-3p
- mmu-miR-466c-3p
- mmu-miR-466d-3p
- mmu-miR-466d-5p
- mmu-miR-466e-3p
- mmu-miR-466e-5p
- mmu-miR-466f-3p
- mmu-miR-466i-3p
- mmu-miR-466i-5p
- mmu-miR-466k
- mmu-miR-466l-5p
- mmu-miR-466m-3p
- mmu-miR-466n-3p
- mmu-miR-466n-5p
- mmu-miR-466o-3p
- mmu-miR-466p-3p
- mmu-miR-466p-5p
- mmu-miR-467f
- mmu-miR-467g
- mmu-miR-491-5p
- mmu-miR-494-3p
- mmu-miR-495-3p
- mmu-miR-5101
- mmu-miR-511-3p
- mmu-miR-541-5p
- mmu-miR-592-5p
- mmu-miR-666-3p
- mmu-miR-669a-3-3p
- mmu-miR-669a-3p
- mmu-miR-669f-3p
- mmu-miR-669m-3p
- mmu-miR-669n
- mmu-miR-669o-3p
- mmu-miR-684
- mmu-miR-694
- mmu-miR-709
- mmu-miR-717
- mmu-miR-7a-5p
- mmu-miR-7b-5p
- mmu-miR-881-3p
- mmu-miR-9-5p
- mmu-miR-98-5p
- mmu-miR-99b-5p

microRNA set: positive regulation of glial cell proliferation (GO:0060252)
